Vascular leptomeningeal cells, Neurohypophysis
Mus musculus, singleCellBase

Papers: Single-Cell Molecular and Cellular Architecture of the Mouse Neurohypophysis
Tissue: Neurohypophysis

Markers, PMID 31915267 (3):
Dcn Lum Ogn
